Organism: Mus musculus
Source: Gene Ontology annotations
Aspect: biological process
Evidence codes: IMP mutant phenotype

Genes annotated directly (9):
- Barx1 (BarH-like homeobox 1): acts upstream of or within, IMP (results in development of pyloric antrum) PMID:19208343
- Cdkn1c (cyclin dependent kinase inhibitor 1C): acts upstream of or within, IMP PMID:19276117
- Cela1 (chymotrypsin-like elastase family, member 1): acts upstream of or within, IMP (results in development of pancreas) PMID:17222338
- Hip1r (huntingtin interacting protein 1 related): involved in, IMP (results in morphogenesis of mucosa of stomach) PMID:18535670
- Nkx3-2 (NK3 homeobox 2): acts upstream of or within, IMP (results in development of pyloric antrum) PMID:19208343
- Nodal (nodal growth differentiation factor): acts upstream of or within, IMP PMID:11311163
- Pitx2 (paired-like homeodomain transcription factor 2): acts upstream of or within, IMP PMID:11493526
- Wdpcp (WD repeat containing planar cell polarity effector): acts upstream of or within, IMP PMID:24302887
- Wdr19 (WD repeat domain 19): acts upstream of or within, IMP PMID:22228095

Further genes annotated to more specific terms (158):
Acvr2b, Ada, Agr2, Aldh1a2, Alx4, Arx, Ascl1, Ass1, Bcl2, C1galt1, Cbfa2t2, Ccdc39, Ccdc40, Cckbr, Ccnb1, Cdh1, Cdx1, Cdx2, Cdx4, Cfc1, Chd8, Chrd, Cldn18, Clmp, Cobl,
Col3a1, Cps1, Crkl, Ctnnb1, Cyp1a1, Dact1, Dchs1, Dchs2, Dicer1, Dnaaf1, Dnaaf19, Ednrb, Egfr, Epb41l5, Ephb3, Ext1, Fabp1, Fat4, Fgf10, Fgf9, Fgfr2, Fgfr3, Filip1l, Foxe1, Foxf1,
Foxf2, Foxl1, Foxp4, Gata4, Gata5, Gata6, Gli2, Gli3, Gsdmc2, Hif1a, Hlx, Hmgcs2, Hnf1b, Hoxa13, Hoxa5, Hoxd13, Hrh2, Id2, Ift172, Igf1, Igf1r, Igf2, Ihh, Il1rl2, Il6st,
Insr, Kcnq1, Kit, Klf5, Lgr4, Mamdc4, Megf8, Mir203, Mir7-1, Mir7-2, Mixl1, Muc19, Myb, Myocd, Nckap1, Nfe2l2, Nipbl, Nkx2-2, Nkx2-3, Nkx2-6, Notch1, Nphp3, Npr2, Nr5a2, Otc,
Ovol2, Pcsk5, Pdgfa, Pdgfc, Pdgfra, Pdx1, Percc1, Pkd1, Pkdcc, Prdm1, Ptf1a, Ptk6, Rarb, Rarres2, Rb1, Rbpms2, Rcbtb2, Reg1, Sall1, Sav1, Sct, Sfrp1, Sfrp2, Sfrp5, Shh,
Shox2, Six2, Smad2, Smad3, Smo, Sox10, Sox11, Sox17, Spdef, Src, Srp54a, Stra6, Stx2, Tcf21, Tcf7, Tcf7l2, Tgfb1, Tgfb2, Tigar, Tmigd1, Tnf, Trp63, Trp73, Ugt1a1, Vangl2,
Vps52, Wls, Wnt11, Wnt5a, Xbp1, Yap1, Yipf6, Zic3

GO term: digestive system development
The process whose specific outcome is the progression of the digestive system over time, from its formation to the mature structure. The digestive system is the entire structure in which digestion takes place. Digestion is all of the physical, chemical, and biochemical processes carried out by multicellular organisms to break down ingested nutrients into components that may be easily absorbed and directed into metabolism.
Identifier: GO:0055123
Parent terms: is a system development; is a animal gross anatomical part developmental process
Child terms with annotated genes: exocrine pancreas development (11); digestive tract development (152)
